Organism: Mus musculus
Source: Gene Ontology annotations
Aspect: biological process
Evidence codes: IMP mutant phenotype

Genes annotated directly (1):
- Ankle1 (ankyrin repeat and LEM domain containing 1): involved in, IMP PMID:27010503

Further genes annotated to more specific terms (11):
Pcid2, Sos2, Sos1, Znhit1, Hes1, Flcn, Notch1, Fnip1, Hes5, Nudt21, Zbtb1

GO term: regulation of lymphoid progenitor cell differentiation
Any process that modulates the frequency, rate or extent of lymphoid progenitor cell differentiation.
Identifier: GO:1905456
Parent terms: is a regulation of hematopoietic progenitor cell differentiation
Regulates: regulates lymphoid progenitor cell differentiation
Child terms with annotated genes: negative regulation of lymphoid progenitor cell differentiation (4); positive regulation of lymphoid progenitor cell differentiation (3); regulation of pro-T cell differentiation (1); regulation of pro-B cell differentiation (8)
